Organism: Homo sapiens
Source: Harmonizome dataset Roadmap Epigenomics Histone Modification Site Profiles (part 1 of 2)
Set type: histone modification site profile
Association: gene-histone modification site profile associations by modification of histone near gene in cell or tissue
Measurement: histone DNA-binding by ChIP-seq

Genes (3115):
A4GALT, AACS, AAGAB, AARS2, ABCA17P, ABCA3, ABCA5, ABCB10, ABCB7, ABCC4, ABCD2, ABCE1, ABHD13, ABHD17B, ABHD18, ABHD2, ABHD5, ABI2, ABI3, ABL2, ABLIM1, ABLIM2, ABO, ABT1, ABTB1,
ACAA2, ACACA, ACAD10, ACADSB, ACAT2, ACBD6, ACER3, ACLY, ACO1, ACOT9, ACSL4, ACTR2, ACTR3B, ADAMTS15, ADAMTS4, ADAMTS6, ADAMTS7, ADAMTSL5, ADAR, ADAT2, ADCK2, ADCY9, ADD1, ADGRA3, ADHFE1,
ADNP, ADO, ADPGK, ADPRM, ADTRP, AEBP1, AFAP1, AFG1L, AGA, AGBL2, AGBL3, AGBL5, AGK, AGO2, AGO4, AGPAT5, AHCTF1, AHI1, AHI1-DT, AHR, AHSA1, AIDA, AIFM1, AIRIM, AK9,
AKAP10, AKAP9, AKIRIN1, AKR1B1, AKR1E2, ALDH2, ALDH3A2, ALDH5A1, ALDH6A1, ALG10, ALG14, ALG3, ALG6, ALG8, ALKBH1, ALKBH6, ALKBH8, ALMS1, ALS2, AMFR, AMIGO1, AMN1, AMOTL1, AMPD2, AMPD3,
ANAPC1, ANAPC10, ANAPC4, ANGEL2, ANK3, ANKHD1, ANKHD1-EIF4EBP3, ANKIB1, ANKMY2, ANKRD13C, ANKRD13C-DT, ANKRD17, ANKRD26, ANKRD27, ANKRD31, ANKRD36, ANKRD36B, ANKS1B, ANLN, ANO5, ANXA1, ANXA3, ANXA4, AOC4P, AOPEP,
AP1AR, AP3B1, AP3S1, AP3S2, AP4E1, APAF1, APBA1, APBA3, APBB1IP, APC, APLF, APOBEC3C, APOBEC3F, APOL2, APOO, APOOL, APPBP2, APPL1, AQP11, ARB2A, ARFGAP1, ARFGEF2, ARHGAP10, ARHGAP12, ARHGAP19,
ARHGAP19-SLIT1, ARHGAP22, ARHGAP30, ARHGAP33, ARHGAP44, ARHGAP45, ARHGAP5, ARHGAP5-AS1, ARHGEF11, ARHGEF26-AS1, ARHGEF37, ARHGEF38, ARHGEF7, ARHGEF9, ARID2, ARID5A, ARIH2OS, ARL1, ARL4A, ARL5A, ARL5C, ARL6IP6, ARMC1, ARMC10, ARMC6,
ARMC8, ARMCX4, ARMCX6, ARMH4, ARPP19, ARRDC4, ARSK, ARV1, AS3MT, ASAH2B, ASAP3, ASB13, ASCC1, ASH2L, ASNSD1, ATAD2, ATAD3B, ATF1, ATF6B, ATF7IP, ATF7IP2, ATG12, ATG13, ATG14, ATG3,
ATG4D, ATIC, ATL2, ATL3, ATM, ATOH7, ATP10D, ATP1B1, ATP5MC3, ATP5MG, ATP5PO, ATP6V0C, ATP6V1B2, ATP6V1F, ATP6V1H, ATP7B, ATP8A1, ATP8B1, ATP9A, ATPAF2, ATR, ATRX, ATXN2L, ATXN7L2, AUNIP,
AUTS2, AVEN, AXDND1, B4GALT4, B4GALT5, BACH2, BANP, BARD1, BASP1, BAX, BAZ1B, BBIP1, BBOF1, BBS12, BBS4, BBS5, BBS7, BBS9, BCAS2, BCAS3, BCDIN3D, BCKDHA, BCKDHB, BCL10, BCL2L12,
BCL7A, BCL7B, BCL9, BCLAF1, BCO1, BCS1L, BDH2, BDKRB2, BDNF-AS, BET1, BFSP1, BICC1, BIN2, BIRC2, BLMH, BLOC1S6, BLTP3A, BLTP3B, BLZF1, BMERB1, BMI1, BMP2, BMS1, BNIP5, BOC,
BOD1L1, BORCS5, BPNT2, BRAF, BRAP, BRCA2, BRD9, BRIP1, BRIX1, BROX, BRWD3, BSN, BSN-DT, BTAF1, BTBD6, BTBD7, BTG2, BTN2A1, BTN2A2, BTN2A3P, BTRC, BUB1, BZW1, C10orf88, C11orf58,
C11orf65, C15orf40, C16orf46, C18ORF21, C19orf44, C19orf48P, C1D, C1GALT1C1, C1orf115, C1QBP, C1RL-AS1, C21orf91, C2orf15, C2orf42, C3orf36, C3orf80, C4orf46, C5orf15, C5orf24, C6orf52, C6orf62, C6orf89, C7orf25, C8orf48, C9orf72,
CA13, CA5B, CAAP1, CAB39L, CACNA2D1, CACNB1, CACNB2, CACTIN, CACTIN-AS1, CAD, CAGE1, CALHM2, CALML4, CALR3, CALY, CAMKMT, CANX, CAPN15, CAPN7, CAPRIN2, CAPZA1, CARD8-AS1, CARNMT1, CASC2, CASD1,
CASP3, CASQ2, CATSPERD, CATSPERE, CBFA2T2, CBR4, CBY1, CCBE1, CCDC117, CCDC126, CCDC13, CCDC134, CCDC14, CCDC15, CCDC150, CCDC159, CCDC169, CCDC169-SOHLH2, CCDC171, CCDC174, CCDC18, CCDC180, CCDC186, CCDC34, CCDC43,
CCDC50, CCDC59, CCDC6, CCDC69, CCDC88A, CCDC88C, CCDC93, CCN3, CCNA2, CCNB1, CCNC, CCNE2, CCNH, CCNI, CCNK, CCPG1, CCSAP, CCSER1, CCT4, CCT6B, CD2BP2, CD40, CD46, CD47, CD55,
CD6, CD72, CD79B, CD99P1, CDC23, CDC25A, CDC34, CDC40, CDC42BPA, CDC42SE2, CDC50A, CDC5L, CDC7, CDCA5, CDCA7, CDCA7L, CDHR2, CDIN1, CDIP1, CDK10, CDK11A, CDK11B, CDK18, CDK19, CDK20,
CDK5R1, CDK5RAP2, CDK8, CDKAL1, CDKL2, CDKN2B, CDKN2B-AS1, CDS1, CDV3, CEBPZ, CEMP1, CENPH, CENPK, CENPN, CENPO, CENPP, CENPV, CENPW, CEP120, CEP131, CEP135, CEP152, CEP162, CEP20, CEP295,
CEP350, CEP43, CEP44, CEP76, CEP83, CEP97, CERT1, CETN2, CETN4P, CFAP210, CFAP36, CFAP410, CFAP418, CFAP52, CFAP69, CFAP70, CFDP1, CHAMP1, CHCHD3, CHCT1, CHD6, CHEK1, CHFR, CHIC1, CHKB,
CHKB-CPT1B, CHLSN, CHMP1B, CHMP2B, CHMP4C, CHMP5, CHRAC1, CHST3, CHSY3, CHUK, CIAO1, CIAO2A, CIBAR1-DT, CIMAP3, CIMIP5, CINP, CIRSR, CISD2, CKAP2L, CKAP5, CLASP1, CLDN12, CLDN15, CLIC4, CLINT1,
CLN5, CLNS1A, CLP1, CLTCL1, CLUHP3, CLYBL, CMAS, CMBL, CMPK1, CMPK2, CMTM8, CMTR1, CMTR2, CNEP1R1, CNNM2, CNOT1, CNOT10, CNPY2, COA1, COBLL1, COL12A1, COL1A2, COL21A1, COL24A1, COL27A1,
COL6A4P1, COL8A1, COMMD1, COMMD10, COMMD2, COMMD4, COMMD5, COP1, COPE, COPG2, COPS6, COPZ1, COQ10B, COQ3, COQ7, COQ8B, CORO2A, COX11, COX5A, COX7A2, COX7A2L, COXFA4L2, CPA6, CPEB2, CPLANE1,
CPNE2, CPNE8, CPOX, CPPED1, CPQ, CPSF3, CRABP2, CRADD, CRBN, CREBL2, CREBRF, CRELD1, CRIP2, CRIPT, CRY1, CRYAB, CSF1, CSGALNACT2, CSRP2, CSTPP1, CTDSPL2, CTF1, CTH, CTNNBIP1, CTNNBL1,
CTR9, CTSF, CTSH, CTSO, CUL3, CUTC, CUX1, CWF19L2, CX3CL1, CXADR, CXCL2, CXCL3, CXCR3, CXCR4, CXorf58, CYB5A, CYB5D1, CYB5R4, CYFIP1, CYFIP2, CYP4F12, CYP4F3, CYP51A1, CYRIB, CZIB,
DACT3, DAP3, DAPK2, DBF4, DBI, DBIL5P, DBNDD1, DBT, DCAF10, DCAF5, DCAF6, DCBLD2, DCK, DCLK2, DCLRE1A, DCP2, DCTN5, DCTN6, DCUN1D1, DDIT4L, DDO, DDX11L2, DDX49, DDX50, DDX59,
DEF8, DEGS1, DENND11, DENND5A, DEPDC1B, DERL2, DGCR6, DGKH, DHCR24, DHDDS, DHFR, DHFR2, DHRS4, DHRS7, DHX15, DHX29, DHX30, DHX40, DHX8, DHX9, DIS3, DIS3L, DISC1, DKK3, DLC1,
DLD, DLEC1, DLG5, DLST, DLX1, DMAC2L, DMRT2, DMTN, DMXL1, DNAAF1, DNAAF2, DNAAF9, DNAH3, DNAH7, DNAI4, DNAI7, DNAJA1, DNAJB6, DNAJB9, DNAJC1, DNAJC10, DNAJC13, DNAJC28, DNAJC9-AS1, DNAL1,
DNASE1L1, DNLZ, DNM3, DNMBP, DNMT3B, DNTTIP2, DOCK10, DOCK7, DOK4, DONSON, DPCD, DPY19L2P3, DPY19L3, DPY19L4, DRC9, DRG1, DSCC1, DTD1, DTL, DTWD2, DTYMK, DUS2, DUSP12, DUSP14, DUSP4,
DUT, DYM, DYNC1I2, DYNC2H1, DYNC2I1, DYNC2LI1, DYNLRB2, DYNLT2B, DYRK1A, E2F2, E2F5, EAF1, EAF2, EBAG9, EBF4, ECD, ECE2, ECHDC3, ECHS1, ECSIT, ECT2L, EDC3, EDRF1, EEA1, EEF1AKMT2,
EEFSEC, EEIG2, EFCAB11, EFCAB14, EFCAB6, EFCAB7, EFHD1, EFNA5, EGR3, EHD3, EHF, EHHADH, EI24, EID1, EID2, EIF2A, EIF2AK1, EIF2AK3, EIF3E, EIF3F, EIF3G, EIF3I, EIF4A3, EIF4H, EIF5B,
EIF6, ELAPOR2, ELF4, ELL3, ELMOD1, ELMOD2, ELOF1, ELP2, EMC3, EME2, EML4, EML5, EMSY, ENO4, ENOX1, ENPP4, ENSA, ENTPD5, EOLA1, EOLA2, EP400P1, EPB41L4A, EPC1, EPC2, EPG5,
EPHA3, EPHA6, EPHA7, EPHB3, EPOP, EPSTI1, ERAP1, ERBIN, ERCC2, ERCC3, ERG28, ERI1, ESCO1, ESCO2, ESD, ESRP1, ETFB, ETFDH, ETFRF1, ETNK2, EXD2, EXOC7, EXOSC9, EXT2, EYA3,
EZH2, F2RL1, FAAH, FAAP100, FABP5, FAF2, FAHD2A, FAM111A, FAM114A2, FAM120AOS, FAM135A, FAM13A, FAM149B1, FAM151B, FAM156A, FAM161B, FAM168B, FAM174A, FAM218A, FAM222B, FAM229B, FAM234A, FAM234B, FAM241A, FAM86C1P,
FAM86C2P, FAM86EP, FAN1, FANCF, FAS-AS1, FASTKD2, FASTKD3, FAXC, FBRSL1, FBXL12, FBXL13, FBXL20, FBXL6, FBXO11, FBXO30, FBXO33, FBXO4, FBXO45, FBXO48, FBXO5, FBXO8, FCHO2, FDXR, FEM1A, FERMT2,
FERRY3, FGD6, FGF1, FGF14-IT1, FGF2, FGF7, FGFR1OP2, FGFRL1, FGL2, FH, FHIP1A, FHIP1B, FHIP2B, FIBIN, FIG4, FIGN, FKBP15, FLI1, FLJ30679, FLJ36777, FLJ37035, FLT3LG, FLYWCH2, FMR1, FN1,
FNBP1L, FNBP4, FNDC3A, FNIP1, FNIP2, FNTA, FOXA3, FOXK2, FOXN2, FPGT, FPGT-TNNI3K, FRG1, FRMD3, FRMD4B, FRMD8, FRS2, FTH1, FTSJ1, FUBP3, FUCA1, FUT6, FYTTD1, G0S2, G2E3, G6PC3,
GAA, GAB3, GABPA, GABPB2, GADD45GIP1, GAK, GAL3ST3, GALC, GALNT12, GALNT16, GALNT3, GAPVD1, GARIN5A, GART, GAS2L3, GAS7, GATAD2A, GATB, GBE1, GBP4, GCC1, GCC2, GCLM, GDAP1, GDAP2,
GEM, GEMIN4, GEMIN6, GEMIN8, GFM1, GFM2, GFOD2, GFOD3P, GFPT1, GGA1, GGCT, GGH, GGT1, GHR, GID4, GIMAP4, GINM1, GINS3, GINS4, GIPC2, GK, GKAP1, GLCCI1, GLI3, GLMP,
GLO1, GLRX, GLS2, GMEB1, GMFB, GMPR, GMPS, GNA14, GNG10, GNG11, GNGT2, GNPDA2, GNPNAT1, GNRHR2, GOLGA1, GOLGA4, GOLGA5, GOLGB1, GOLIM4, GOLPH3L, GON7, GORASP1, GPALPP1, GPAT3, GPATCH3,
GPHRB, GPR137B, GPR142, GPR150, GPR157, GPR161, GPR17, GPR176, GPR180, GPR183, GPR35, GPR63, GPSM2, GPT2, GPX2, GPX4, GPX7, GRIPAP1, GRK3, GSAP, GSPT2, GSTCD, GTF2B, GTF2E1, GTF2F2,
GTF2H5, GTF3C2, GTF3C6, GTPBP1, GUSBP11, GYS1, H2AC11, H2AC12, H2AC25, H2AJ, H2AZ2, H2BC11, H2BC12, H2BC26, H2BC6, H2BC7, H3C7, H4C8, HACD2, HACD4, HACE1, HACL1, HAND1, HAS2, HASPIN,
HAUS4, HAUS6, HBEGF, HBP1, HCFC2, HCG11, HDAC1, HDAC3, HDAC5, HDGFL3, HDHD2, HDIP1, HDLBP, HEATR1, HEBP1, HEBP2, HECTD2, HECTD4, HELB, HELZ, HELZ2, HEMK2, HERC6, HFM1, HID1,
HIGD2B, HILPDA, HLF, HLTF, HMBS, HMG20A, HMGA1, HMGA2, HMGCR, HMGCS1, HMGN3, HNF4A, HNMT, HNRNPA1L2, HNRNPC, HNRNPD, HOMER3, HOOK1, HOXD1, HPDL, HPS1, HPS3, HS2ST1, HS3ST1, HS3ST3B1,
HSBP1, HSD17B12, HSD17B14, HSD17B4, HSD3B7, HSDL2, HSPA13, HSPA9, HSPB6, HSPD1, HSPE1, HSPE1-MOB4, HTATSF1, HTR7P1, HTRA1, HTT, HTT-AS, HUNK, IARS1, IBA57, ICA1L, ICAM1, ICAM2, ICE2, ID3,
ID4, IDH3A, IDNK, IER3, IFI6, IFIH1, IFIT1, IFT140, IFT22, IFT27, IFT52, IFT56, IFT74, IFT88, IFTAP, IGF1R, IGFLR1, IK, IKZF5, IL12A, IL17RD, IL20RA, IL6R, IL6ST, IL7,
ILRUN, IMPA1, IMPACT, INCENP, ING2, ING4, INIP, INO80, INPP1, INPP5B, INPP5F, INSIG1, INTS1, INTS12, INTS13, INTS15, INTS2, INTS6, INTS7, INTS8, INTU, IP6K1, IPO8, IPO9, IQCB1,
IQCH, IQGAP2, IQGAP3, IRAK1, IRAK2, IRAK4, IRF2, IRF4, ISOC2, ISY1, ISY1-RAB43, ITFG1, ITGB1BP1, ITGB3BP, ITPKA, ITPKC, ITPR1, ITSN2, JCAD, JHY, JMJD1C, JMJD7, JMJD7-PLA2G4B, JOSD2, JPH1,
JUN, KANK1, KANK2, KANSL3, KAT6A, KATNA1, KATNAL1, KBTBD6, KBTBD7, KCMF1, KCNAB2, KCNH8, KCNJ2, KCNJ5-AS1, KCNK3, KCNS3, KCTD12, KCTD3, KCTD5, KDELR3, KDF1, KDM1A, KDM2A, KDM6A, KDSR,
KHDC1, KHDRBS3, KIAA0513, KIAA0586, KIAA1328, KIAA1958, KIDINS220, KIF13A, KIF1B, KIF20B, KIF21A, KIF3A, KIF6, KIFAP3, KIFC2, KIRREL3, KL, KLHDC1, KLHDC9, KLHL12, KLHL2, KLHL20, KLHL22, KLHL38, KLHL42,
KLHL8, KMT2C, KMT5A, KNL1, KNOP1, KPNA2, KPNB1, KRABD4, KREMEN1, KRIT1, KRT8, L2HGDH, LAMC2, LAMTOR2, LAMTOR3, LANCL1, LANCL2, LAPTM4B, LARP4, LARS1, LARS2, LAS1L, LAT, LATS1, LATS2,
LAYN, LBH, LCA5, LCK, LCLAT1, LCN2, LDAH, LDB2, LDLRAP1, LEO1, LEPR, LEPROT, LETMD1, LFNG, LGALS1, LGALS8-AS1, LGALSL, LGMN, LHPP, LIG1, LIG4, LIN52, LIN7C, LIN9, LINC00235,
LINC00426, LINC00473, LINC00612, LINC01011, LINC01465, LINC02875, LINC03042, LINGO1, LIPG, LIPT2, LLGL2, LLPH, LMAN1, LMLN, LMTK2, LNP1, LNPEP, LOC100129046, LOC100129361, LOC100130451, LOC100130950, LOC100131655, LOC100133091, LOC100133315, LOC100134868,
LOC100268168, LOC100270804, LOC100272217, LOC100287015, LOC100287944, LOC100288069, LOC100288181, LOC100288846, LOC100288974, LOC100289230, LOC100379224, LOC100499484, LOC100506207, LOC100506804, LOC100507250, LOC100507462, LOC100507501, LOC100652768, LOC283922, LOC284865, LOC344967, LOC389705, LOC391322, LOC440600, LOC441242,
LOC554206, LOC642846, LOC643339, LOC645513, LOC646938, LOC648987, LOC652276, LOC728613, LOC728752, LOC728819, LOC730101, LOC730102, LOH12CR2, LONP1, LPAR1, LPCAT1, LPGAT1, LPIN1, LPXN, LRATD1, LRBA, LRIF1, LRIG2, LRP4, LRPAP1,
LRR1, LRRC1, LRRC23, LRRC25, LRRC28, LRRC34, LRRC40, LRRC45, LRRC47, LRRC49, LRRC61, LRRC8B, LRRC8C, LRRC8D, LRRCC1, LRRFIP2, LRRIQ3, LSM14A, LSM5, LSR, LSS, LXN, LY75, LY75-CD302, LYRM2,
LYSMD1, LYSMD3, LYST, LZTFL1, LZTR1, LZTS2, MACROD1, MAGEE1, MAGEH1, MAGI2, MAGI2-AS3, MAGI3, MAK16, MAN2B2, MAP1LC3B2, MAP2K2, MAP2K4, MAP3K10, MAP3K5, MAP3K7, MAP4K4, MAP6, MAP9, MAPK1IP1L, MAPK4,
MAPKAP1, MAPKAPK5-AS1, MARCHF2, MARCHF3, MARCHF6, MARCKS, MARCKSL1, MARK1, MASTL, MAT2A, MATCAP1, MATR3, MAX, MB21D2, MBIP, MBLAC2, MBNL3, MBTD1, MBTPS2, MCEE, MCM3AP-AS1, MCM8, MCPH1, MCRIP1, MDFIC,
MDH1B, MDK, MDM2, ME1, ME2, MED14, MED16, MED17, MED19, MED6, MED7, MEGF11, MELK, MERTK, MET, METAP1, METAP1D, METAP2, METRNL, METTL16, METTL22, METTL25, METTL26, METTL9, MFAP3,
MFF, MFSD1, MFSD6, MGAT2, MGC16275, MGC72080, MIB2, MICAL1, MICAL3, MICALL2, MICU2, MID2, MIEF2, MIER1, MIER3, MIGA1, MIMS1, MINDY3, MIPEP, MIPOL1, MIR1228, MIR142, MIR1915, MIR193A, MIR2110,
MIR22, MIR3184, MIR3185, MIR3190, MIR3191, MIR3655, MIR378D2, MIR423, MIR4254, MIR4434, MIR4453, MIR4453HG, MIR4469, MIR4479, MIR4521, MIR4651, MIR4692, MIR4707, MIR4733, MIR4738, MIR4741, MIR4754, MIR4756, MIR497, MIR564,
MIR641, MIR7-3, MIR718, MIS18A, MIX23, MKKS, MKRN1, MKS1, MLH1, MLLT3, MMAA, MMP19, MN1, MND1, MOB1B, MOB3B, MOSMO, MOSPD2, MPHOSPH10, MPHOSPH8, MPLKIP, MPP1, MPPE1, MPZL1, MRM2,
MRPL13, MRPL15, MRPL17, MRPL3, MRPL37, MRPL40, MRPL42, MRPL47, MRPS14, MRPS15, MRPS16, MRPS17, MRPS26, MRPS27, MRPS31, MRPS34, MSRA, MSRB3, MTARC2, MTBP, MTCH2, MTERF2, MTF1, MTHFD1L, MTHFD2L,
MTHFSD, MTIF2, MTMR6, MTMR8, MTREX, MTRF1, MTRF1L, MTRFR, MTX2, MUC12, MVB12A, MYC, MYCBP, MYEOV, MYH10, MYL11, MYL12B, MYL6, MYLK-AS1, MYO1B, MYO1E, MYO5A, MYO5B, MYO6, MYOM1

Gene list: H3K9ac_Rectal Smooth Muscle
